Organism: Homo sapiens
Source: Harmonizome dataset GeneRIF Biological Term Annotations
Set type: biological term
Association: gene-biological term associations from literature-supported statements describing functions of genes
Measurement: association by literature curation

Genes (77):
ACTN3, ACVRL1, ADAM19, ADRA2C, ANXA5, BCL11A, BRAF, BRCA1, BRCA2, CALR, CASC15, CCM2, CD63, CDH5, CLTC, CPB2, CXCL12, CXCR4, CYP11B2, DDIT4, DMBT1, DMPK, DRD5, EFHC1, EIF2AK2,
ENG, EPAS1, F13A1, F8, F9, FGFR2, FGFR3, FLT3, FOXE1, GRN, HMOX1, HRAS, IDH1, IDH2, IFNL3, IL1RN, JAK2, KCNH2, KIR3DL1, MMP2, MMP9, MPZ, MTOR, MYCN, NEWENTRY,
NFKB1, NPM1, NPPB, NR0B2, PDCD10, PGC, PLK3, PNPO, POLH, PPARG, PRNP, REL, SLC16A2, SNCA, SSB, STAT6, TGFBI, TIMP1, TIMP2, TP53, TTR, VPS52, VPS53, VPS54, VRK1,
WT1, ZNF24

Gene list: consecutive
